# GO0016559 peroxisome fission

Organism: Mus musculus
Source: miEAA, miRWalk GO mature

microRNAs (5):
- mmu-miR-362-5p
- mmu-miR-17-5p
- mmu-miR-301b-3p
- mmu-miR-26a-5p
- mmu-miR-15a-5p
